Gene set: hsa-miR-30c-5p
Species: Homo sapiens
Database: Harmonizome dataset MiRTarBase microRNA Targets
Link: http://mirtarbase.mbc.nctu.edu.tw/php/detail.php?mirtid=MIRT006321
Set type: microRNA
Association: target gene-microRNA associations from low-throughput or high-throughput microRNA targeting studies
Measurement: association by data aggregation

Genes (211):
ABCE1, ABI2, AGO1, AGPAT5, AIFM1, ALDH5A1, APLN, ARCN1, ARF1, ARF3, ARFGAP1, ARHGAP44, ARHGEF12, ARHGEF6, ATP6V1C1, B3GNT5, BCCIP, BIRC5, BLMH, BLOC1S4, C1QBP, CADPS2, CAMKV, CAPZA1, CBY1,
CCDC117, CDH1, CELSR3, CEP152, CFL2, CHD1, CKAP4, CPOX, CSDE1, CSF1, CSNK1E, CTSC, CUL2, DDB1, DDOST, DHX8, DIS3, DLC1, DNAJB14, DPYSL2, E2F3, ECT2, EED, EEF1A1, EIF2A,
EIF2S3, ELOVL4, EP300, ERI1, ERLIN1, ERLIN2, ESYT1, ETS1, FEM1B, GAPVD1, GDI2, GOLM2, GTF3C3, GZF1, HDAC4, HERC4, HMG20A, HMGA1, HMGN2, HMGXB4, HNRNPA2B1, HNRNPC, HNRNPDL, HNRNPK, HNRNPU,
HPRT1, HSP90AA1, HSPA4, HSPH1, HUS1, IKZF4, INPP5F, IPO9, ITGA4, ITGB3, JUP, KCTD3, KLC2, KLHL15, KLHL42, KMT2D, KREMEN1, LACTB2, LIMA1, LIN9, LLPH, LYRM2, MAP2K1, MARK4, MATR3,
MED1, MED13, MGAT2, MGLL, MRPL38, MRPS16, MT-ND6, MTCH2, MTDH, MTPAP, MUC17, MXI1, NEDD4, NEDD9, NFE2L1, NFYB, NLE1, NSMCE3, NUDT11, OGA, OTP, OTUD7A, PAM, PARVG, PFN1,
PHAF1, PIK3R2, PKM, PLCB1, PNKD, POLQ, POM121, POU2F1, PPM1H, PPP1R12A, PRCP, PRKAB2, PTAR1, PTBP3, RAB18, RAC1, RAPGEFL1, RASA1, RBM14, RBM3, RETREG3, REXO2, RNF34, RNPS1, RPL27A,
RPL32, RPL39, RPS12, RPS27A, RPS3, RRM2, RTN4, SCD5, SCN11A, SDE2, SDF2L1, SEM1, SEMA6A, SENP3, SERPINE1, SIAH2, SLC25A12, SLC25A38, SLC39A1, SLC9D1, SMAD1, SMARCE1, SNAPC4, SNRNP40, SNX2,
SOCS1, SOCS3, SOX4, STARD5, STARD7, SUN2, SUZ12, TBL1XR1, TGIF2, TKT, TM9SF3, TMEM120B, TMEM14EP, TNRC6A, TRA2A, TRA2B, TTC19, TWF1, UBE2D2, UBE2I, UBE2NL, UBE3C, UBXN1, UQCRC1, USP37,
UTP15, UXT, VIM, WDR5, YTHDC2, ZNF146, ZNF506, ZNF668, ZNF687, ZNF780B, ZNF829
